Organism: Homo sapiens
Source: Harmonizome dataset Pathway Commons Protein-Protein Interactions
Set type: interacting protein
Association: protein-protein associations from low-throughput or high-throughput protein-protein interaction data
Measurement: association by data aggregation

Genes (11):
AP2M1 ATM EID2 EID3 NSMCE4A SOX2 TP53 TRIM28 UBA1 UBE2H ZMYND11

Gene list: MAGEC2
melanoma antigen family C2. This gene is a member of the MAGEC gene family. It is not expressed in normal tissues, except for testis, and is expressed in tumors of various histological types. This gene and the other MAGEC genes are clustered on chromosome Xq26-q27. [provided by RefSeq, Oct 2009] (NCBI Entrez Gene Database, 51438)
Link: http://www.ncbi.nlm.nih.gov/gene/51438
